Organism: Homo sapiens
Source: CellMarker 2.0
Tissue: Pancreas
Condition: Pancreatic adenocarcinoma

Marker genes (1):
- CD68 (CD68 molecule): experiment (PMID 33544846)

Cell type: Myeloid cell, Pancreas, Pancreatic adenocarcinoma
Cell Ontology: CL:0000763
Papers: SPOTlight: seeded NMF regression to deconvolute spatial transcriptomics spots with single-cell transcriptomes. Nucleic acids research 2021 (PMID 33544846)
